ZNF521 (zinc finger protein 521)
Homo sapiens, ChEA3 tissue library, pancreas

Content: genes co-expressed with the factor in samples of this tissue

Co-expressed genes (300):
GAS7, PALM2AKAP2, ARHGAP31, LRCH1, S1PR1, TCF4, TMEM100, TEK, PDE1A, RFTN1, MSN, FBXL7, HMCN1, ZNF423, LTBP1, PREX2, PIK3R1, BCL6B, LPL, FYN, ITGA9, PECAM1, KCTD10, PRDM1, RHOJ,
DACT1, GYPC, LDB2, RAI14, SASH1, HSPA12B, HECA, PRKG1, CYRIA, DAB2, GNA14, WIPI1, JCAD, ITGA4, PPP1R16B, FOXO4, DCAF12, EDNRA, HOXD8, CALHM5, ADD1, RAB8B, ERG, STON1, CELF2,
ETS1, CGNL1, RASL12, PRRX1, ECSCR, SYNPO, GASK1B, ARHGEF6, FMOD, FOXO3, SNX18, SNRK, MEOX2, GIMAP6, BPGM, LBH, SMIM3, KLF3, CD34, KLF13, PLEKHO2, PRICKLE2, CLECL1, TGFB3, C1orf115,
PLEKHG1, TPM4, SPARC, GIMAP5, GRAP, EIF4EBP2, CD86, PLEKHO1, KITLG, ADAMTS5, MDFIC, ELF1, FGD5, FBXO7, ANGPTL2, BICRAL, FCHO2, MBD2, ZEB1, ZEB2, CYFIP2, SIGLEC22P, MAP3K1, L3MBTL3, GIMAP8,
PTGER2, TANK, RASSF2, MYCT1, MIMS2, MEF2C, CALCRL, VSTM4, IK, TLL1, CCDC69, NHSL2, FILIP1, TSHZ3, PAG1, MBNL3, ABI3, AMOTL1, RAPGEF2, TENT5C, TRPA1, MKRN1, MXI1, CPED1, IGKV2-30,
CBLB, FGFBP2, PALMD, LHFPL2, KDR, ADAMTS12, NPR3, CCL14, H4C6, LRRC32, TMEM273, FMNL3, LILRA1, CYBB, PPFIBP1, PRKD3, AGO4, EIF4E3, TFEC, LCP2, DYRK2, GLIPR2, XYLT1, FHL5, PDGFRB,
CCDC3, OLFML1, PAMR1, TRAK2, AC079325.6, DSE, REST, WDR82, GZMB, GZMA, RNF10, EGR2, NKG7, RGL1, PDZRN4, CCL4, SH2B3, UTRN, FAM107B, ATXN1, SASH3, MPEG1, NCR3, C21orf91, CCL24,
FGL2, CARD6, H4C13, MRAS, GAB2, KLF12, PNRC1, H2AC17, CHSY1, GNAQ, CD53, P4HA3, ADGRF5, CD300A, TBX3, TGFBR1, PID1, SHROOM4, IL16, SPON1, CX3CR1, TCP11L2, H1-3, RIPK1, HCK,
H2AC14, CD300LF, TCF12, OGN, CDYL2, SIRPA, H3C11, CDK17, SIGLEC9, JAZF1, ARHGEF3, HBB, CCR1, TRPC3, NEDD9, GNB4, CILK1, CALD1, EVC2, GALNT15, TLR4, SEPTIN6, HBA2, CD48, EVI2B,
ARHGAP25, FAM107A, H2AC16, APOL3, PXDN, GIMAP4, ZNF792, EIF3L, GPR183, PARP8, RBMS1, TRAC, PMP22, CHMP7, ZNF366, CLIC2, APLNR, PTPRA, H2BC14, EMILIN2, HLA-DPB1, IRF8, IGKV1D-27, GIMAP7, CDK14,
TMEM47, LSP1, TOP2B, PRKCQ, AIF1, IKZF1, ETV3, COL6A3, SIGLEC7, ACVRL1, TSPAN18, GYPA, SMAP2, XPC, STOM, DCN, ADGRL4, IFNG, NUDT10, SNCA, PCDH12, GPR4, APBB1IP, LCP1, PRG2,
CA1, PLSCR4, GIT2, NRN1, CD5L, ABI1, CCN4, TYROBP, FCGR3A, INPP5D, CSGALNACT2, RNF144A, PRICKLE1, SHE, UBE2Q2, PIP5K1B, RNF144B, CSF2RB, RNF20, SAMSN1, MAP1A, CD244, PRR5L, SCARA3, TLR1
